Phenotype: Abnormally prominent line of Schwalbe
Species: Homo sapiens
Database: Human Phenotype Ontology gene annotations
Identifier: HP:0007873
Synonyms: Prominent Schwalbe lines
Parent terms: is a Abnormal line of Schwalbe morphology

Genes with this phenotype in their diseases (1):
- PITX2 (paired like homeodomain 2): Axenfeld-Rieger syndrome type 1 (OMIM:180500)
